Organism: Drosophila melanogaster
Source: FlyEnrichr library GO Cellular Component 2018
Set type: genes annotated to a Gene Ontology cellular component

Genes (17):
CG5946, Sec24CD, betaCOP, Sar1, CG9132, Sec23, zetaCOP, epsilonCOP, Clc, alphaCOP, Sec24AB, Sec13, gammaCOP, Sec31, ArfGAP3, deltaCOP, beta'COP

Gene set: vesicle coat (GO:0030120)
